# termination of mitochondrial transcription

Organism: Drosophila melanogaster
Source: Gene Ontology annotations
Aspect: biological process
Evidence codes: IBA biological aspect of ancestor; IDA direct assay; IMP mutant phenotype

A transcription termination process that completes the production of a primary mitochondrial transcript.

Genes annotated directly (2):
- mTTF (mitochondrial transcription termination factor): involved in, IDA PMID:15845400; IMP PMID:16648357; IBA
- mTerf5 (mitochondrial transcription termination factor 5): involved in, IMP PMID:22784680; IBA

Identifier: GO:0006393
Synonyms: mitochondrial transcription termination; RNA transcription termination from mitochondrial promoter
Parent terms: is a mitochondrial RNA metabolic process; is a DNA-templated transcription termination; part of mitochondrial transcription
